Organism: Homo sapiens
Source: Enrichr library Rummagene signatures
Set type: gene sets mined from supplementary tables of open-access papers
Resource: https://rummagene.com/

Labelled down (28):
- GTF3A (general transcription factor IIIA)
- TACC1 (transforming acidic coiled-coil containing protein 1)
- ALDOA (aldolase, fructose-bisphosphate A)
- CLU (clusterin)
- PLAGL1 (PLAG1 like zinc finger 1)
- FOXO1 (forkhead box O1)
- DPYSL2 (dihydropyrimidinase like 2)
- PLN (phospholamban)
- MAPRE2 (microtubule associated protein RP/EB family member 2)
- FYN (FYN proto-oncogene, Src family tyrosine kinase)
- PJA2 (praja ring finger ubiquitin ligase 2)
- AKAP12 (A-kinase anchoring protein 12)
- NT5E (5'-nucleotidase ecto)
- LAMA4 (laminin subunit alpha 4)
- PAM (peptidylglycine alpha-amidating monooxygenase)
- SLC14A1 (solute carrier family 14 member 1 (Kidd blood group))
- TENT5A (terminal nucleotidyltransferase 5A)
- GJA1 (gap junction protein alpha 1)
- SPART (spartin)
- ESD (esterase D)
- FOXF1 (forkhead box F1)
- RBPMS (RNA binding protein, mRNA processing factor)
- PPP2CB (protein phosphatase 2 catalytic subunit beta)
- ITGA2 (integrin subunit alpha 2)
- ZNF516 (zinc finger protein 516)
- CYLD (CYLD lysine 63 deubiquitinase)
- AKAP11 (A-kinase anchoring protein 11)
- ARL2BP (ARF like GTPase 2 binding protein)

Set: PMC2360197-6603490x2.doc-0-Supplementary Table 2 2 Down-regulated Genes From Top 250 On Chromosomal Bands With Frequent 5 Losses
Study: PMC2360197
